microRNA set: Circ 0030235
Species: Homo sapiens
Database: miEAA, NPInter mature

microRNAs (2):
hsa-miR-1231 hsa-miR-1294
